Hsp70 protein binding
Caenorhabditis elegans, Gene Ontology annotations

Binding to a Hsp70 protein, heat shock proteins around 70kDa in size.

Identifier: GO:0030544
Parent terms: is a heat shock protein binding; is a protein-folding chaperone binding
Aspect: molecular function
Evidence codes: IBA biological aspect of ancestor; IEA electronic annotation; IPI physical interaction

Genes annotated directly (7):
- dnj-12 (DNaJ domain (prokaryotic heat shock protein)): enables, IEA
- sti-1 (Stress-induced-phosphoprotein 1): enables, IPI with hsp-1 PMID:19467242
- dnj-19 (DNaJ domain (prokaryotic heat shock protein)): enables, IEA
- dnj-11 (DnaJ homolog subfamily C member 2): enables, IEA; IBA
- F47G9.4 (putative RING finger protein 207 homolog): enables, IEA; IBA
- skn-1 (BZIP domain-containing protein;Protein skinhead-1): enables, IPI with hsp-4 PMID:24068940
- dnj-24 (J domain-containing protein): enables, IEA

Genes annotated directly: enables, IBA (6):
- dnj-1 (DnaJ homolog subfamily B member 1)
- dnj-26 (J domain-containing protein)
- F42A6.6 (Hikeshi-like N-terminal domain-containing protein;Hikeshi-like domain-containing protein)
- hip-1 (STI1 domain-containing protein)
- pcrg-1 (Parkin coregulated gene protein homolog)
- ttc-4 (Cns1/TTC4 wheel domain-containing protein)
